microRNA set: ganglion development (GO:0061548)
Species: Mus musculus
Database: miEAA, GO Annotations indirect mature

microRNAs (15):
- mmu-miR-5135
- mmu-miR-181b-5p
- mmu-miR-124-3p
- mmu-miR-124-5p
- mmu-miR-181d-5p
- mmu-miR-26a-5p
- mmu-miR-5126
- mmu-miR-377-3p
- mmu-miR-136-5p
- mmu-miR-1912-3p
- mmu-miR-541-5p
- mmu-miR-466q
- mmu-miR-181c-5p
- mmu-miR-181a-5p
- mmu-miR-139-5p
